Organism: Homo sapiens
Source: DSigDB
Evidence: approved drug, PubChem bioassay activity

Targets (23):
- CACNA1A (calcium voltage-gated channel subunit alpha1 A)
- CACNA1B (calcium voltage-gated channel subunit alpha1 B)
- CACNA1C (calcium voltage-gated channel subunit alpha1 C)
- CACNA1D (calcium voltage-gated channel subunit alpha1 D)
- CACNA1E (calcium voltage-gated channel subunit alpha1 E)
- CACNA1F (calcium voltage-gated channel subunit alpha1 F)
- CACNA1G (calcium voltage-gated channel subunit alpha1 G)
- CACNA1H (calcium voltage-gated channel subunit alpha1 H)
- CACNA1I (calcium voltage-gated channel subunit alpha1 I)
- CACNA1S (calcium voltage-gated channel subunit alpha1 S)
- CACNA2D1 (calcium voltage-gated channel auxiliary subunit alpha2delta 1): IC50 0.027 uM
- CACNB1 (calcium voltage-gated channel auxiliary subunit beta 1)
- CACNB2 (calcium voltage-gated channel auxiliary subunit beta 2)
- CACNB3 (calcium voltage-gated channel auxiliary subunit beta 3)
- CACNB4 (calcium voltage-gated channel auxiliary subunit beta 4)
- CACNG1 (calcium voltage-gated channel auxiliary subunit gamma 1)
- CACNG2 (calcium voltage-gated channel auxiliary subunit gamma 2)
- CACNG3 (calcium voltage-gated channel auxiliary subunit gamma 3)
- CACNG4 (calcium voltage-gated channel auxiliary subunit gamma 4)
- CACNG5 (calcium voltage-gated channel auxiliary subunit gamma 5)
- CACNG6 (calcium voltage-gated channel auxiliary subunit gamma 6)
- CACNG7 (calcium voltage-gated channel auxiliary subunit gamma 7)
- CACNG8 (calcium voltage-gated channel auxiliary subunit gamma 8)

Compound: gabapentin
